Organism: Bos taurus
Source: Gene Ontology annotations
Aspect: molecular function
Further genes annotated only to more specific terms: 1078
Evidence codes: IBA biological aspect of ancestor; IEA electronic annotation; ISS sequence or structural similarity

Genes annotated directly (3):
- DPM2 (dolichyl-phosphate mannosyltransferase subunit 2, regulatory): enables, IEA; IBA
- MAT2B (methionine adenosyltransferase 2B): enables, ISS; IBA
- WDR6 (WD repeat domain 6): enables, ISS

Genes annotated directly: enables, IEA (12):
- AHCYL1 (adenosylhomocysteinase like 1)
- BRCC3 (BRCA1/BRCA2-containing complex subunit 3)
- CFLAR
- MTMR9 (myotubularin related protein 9)
- PSMD1 (proteasome 26S subunit, non-ATPase 1)
- PSMD2 (proteasome 26S subunit ubiquitin receptor, non-ATPase 2)
- PSMD3 (proteasome 26S subunit, non-ATPase 3)
- RGN (regucalcin)
- SBF1 (SET binding factor 1)
- SBF2 (SET binding factor 2)
- SLN (sarcolipin)
- TRIB1 (tribbles pseudokinase 1)

Genes annotated directly: enables, IBA (7):
- A0A3Q1MMF6
- CALML4 (calmodulin like 4)
- COX6A1 (cytochrome c oxidase subunit 6A1)
- COX6A2 (cytochrome c oxidase subunit 6A2)
- PRPSAP1 (phosphoribosyl pyrophosphate synthetase associated protein 1)
- PRPSAP2 (phosphoribosyl pyrophosphate synthetase associated protein 2)
- SCG5 (secretogranin V)

GO term: enzyme regulator activity
A molecular function regulator that modulates a catalytic activity.
Identifier: GO:0030234
Synonyms: catalytic regulator activity; enzyme modulator
Parent terms: is a molecular function regulator activity
Child terms with annotated genes: enzyme inhibitor activity (381); enzyme activator activity (436); cyclase regulator activity (12); kinase regulator activity (204); phosphatase regulator activity (86); nitric-oxide synthase regulator activity (5); histone deacetylase regulator activity (1); ornithine decarboxylase regulator activity (5); cysteine-type endopeptidase regulator activity involved in apoptotic process (13); ligase regulator activity (1); ubiquitin-protein transferase regulator activity (20); GTP cyclohydrolase I regulator activity (1); nucleoside-triphosphatase regulator activity (401); peptidase regulator activity (236); methyltransferase regulator activity (3)
